# establishment of epithelial cell apical/basal polarity

Organism: Bos taurus
Source: Gene Ontology annotations
Aspect: biological process
Evidence codes: IEA electronic annotation; ISS sequence or structural similarity

The specification and formation of the apicobasal polarity of an epithelial cell.

Genes annotated directly (2):
- RHOA (ras homolog family member A): involved in, ISS; IEA
- CDC42 (cell division cycle 42): involved in, ISS

Genes annotated directly: involved in, IEA (5):
- MSN (moesin)
- MYO9A (myosin IXA)
- NHERF1 (NHERF family PDZ scaffold protein 1)
- SH3BP1 (SH3 domain binding protein 1)
- SYNE4 (spectrin repeat containing nuclear envelope family member 4)

Identifier: GO:0045198
Parent terms: is a polarized epithelial cell differentiation; is a establishment of apical/basal cell polarity; is a establishment or maintenance of epithelial cell apical/basal polarity; is a establishment of epithelial cell polarity
